Multicentric osteolysis-nodulosis-arthropathy spectrum
Homo sapiens, Orphanet rare diseases and associated genes

A rare systemic or rheumatologic disease characterized by peripheral osteolysis (especially carpal and tarsal bones), interphalangeal joint erosions, subcutaneous fibrocollagenous nodules, facial dysmorphism, and a wide range of associated manifestations.

Identifier: ORPHA:371428
Parent terms: is a Primary osteolysis

Associated genes (2):
- MMP14 (matrix metallopeptidase 14): disease-causing germline mutation(s), PMID:22922033
- MMP2 (matrix metallopeptidase 2): disease-causing germline mutation(s), PMID:22922033
